# nuclear mRNA surveillance of spliceosomal pre-mRNA splicing

Organism: Danio rerio
Source: Gene Ontology annotations
Aspect: biological process
Evidence codes: IBA biological aspect of ancestor

The set of processes involved in identifying and degrading incorrectly spliced pre-mRNAs within the nucleus.

Genes annotated directly (1):
- magoh (mago homolog, exon junction complex subunit): involved in, IBA

Identifier: GO:0071030
Synonyms: nuclear mRNA quality control of incorrectly spliced pre-mRNA; nuclear RNA catabolic process of incorrectly spliced pre-mRNA
Parent terms: is a nuclear mRNA surveillance
